spermatid nucleus elongation (GO:0007290)
Homo sapiens, miEAA, GO Annotations indirect mature

microRNAs (1):
hsa-miR-7-5p
